# cystadenocarcinoma

Organism: Homo sapiens
Source: Harmonizome dataset GeneRIF Biological Term Annotations
Set type: biological term
Association: gene-biological term associations from literature-supported statements describing functions of genes
Measurement: association by literature curation

An adenocarcinoma that derives_from epithelial cells originating in glandular tissue, in which cystic accumulations of retained secretions are formed. (Human Disease Ontology, DOID_3111)

Genes (7):
- KIT (KIT proto-oncogene, receptor tyrosine kinase)
- PTGS2 (prostaglandin-endoperoxide synthase 2)
- SRA1 (steroid receptor RNA activator 1)
- THY1 (Thy-1 cell surface antigen)
- UBE4A (ubiquitination factor E4A)
- USP14 (ubiquitin specific peptidase 14)
- USP2 (ubiquitin specific peptidase 2)
